# Zscan25 (zinc finger and SCAN domain containing 25)

Organism: Mus musculus
Source: DoRothEA, low-confidence levels D and E
Confidence scale: A (highest, curated) to E (lowest, predicted from motifs or co-expression)

Confidence E, positive mode of regulation (350):
Dnajc11, Mbtps1, Suox, Prmt6, Phf12, Tspyl4, Hnrnpul2, Zc3h4, Strip1, Aar2, Zfp280c, Rprd2, Nup214, Zscan12, Cul4a, Setd6, Cog1, Pom121, Polr3f, Zfp687, Elac2, Pigbos1, Supv3l1, Zfp956, Smcr8,
Zkscan2, Ncoa5, Smarcd1, Zfp606, Senp1, Ncbp3, Ccar2, Kctd18, Zfp646, Utp23, Champ1, Zfp512b, Mdc1, Brap, Zfp78, Toe1, Ccnj, Brpf1, Exosc2, Srcap, Rfwd3, Zfp12, Adgra3, Kdm3b, Actl6a,
Pigs, Trmo, Nsd1, Zfp212, Dmac2l, Mga, Zfp287, Zfy1, Gorasp1, Ints14, Pou2f1, Zbtb39, Vps39, Usp19, Pogk, Dhx57, Qtrt2, Rmp24, Med23, Nfatc2ip, Nup155, Dnajc16, Mettl16, Ubtf, Coil,
Rad54l2, Cherp, Cenpl, Tbp, Supt16, Wdr35, Sp2, Nfx1, Hif1an, Ess2, Zfp574, Dnajc24, Suv39h1, Kif20b, Snrnp200, Arel1, Abt1, Kansl2, Zfp777, Polr3c, Casp2, Hnrnpul1, Nop9, Akap8, Zfp202,
Wdr81, Dhx33, Dctn5, Nif3l1, Lancl2, Zfp689, Lins1, Cul5, Nrde2, Sgpp2, Prkab1, Dhx38, Pex11b, Ccdc71, Zfp335, Mtmr12, Gtf3c3, Tfip11, Angel2, Snip1, Btbd7, Fubp3, Herc2, Hmgxb3, Palb2,
Arfgap2, Zfp213, Zfp446, Tspyl5, Supt6, Ice1, Crebbp, Ip6k1, Zkscan4, Paxip1, Tirap, Slc9a8, Ythdf2, Zbtb24, Fbxw2, Zfp507, Fbxo38, Zfp317, Scyl3, Zfp655, Tsn, Zkscan3, Rbm15b, D17H6S53E, Mphosph10,
Gtf3c4, Riox1, Tigd2, Tgs1, Trmt44, Ubr7, Fus, BC048403, Taf6l, Sft2d2, Setd1b, Dhx8, Tpr, Rnf31, Zfp3, BC025920, Nup107, Xpo4, Rbbp4, Ddx20, Cnot11, Exo5, Zbtb49, Zfp384, Nup133,
Bud13, Ripk1, Fbxl18, Tmem18, Atg16l1, Thumpd1, Mcm4, Ep300, Polr3a, Trim26, Trim35, Brf2, Zfp7, Slc38a7, Adnp, Vps4b, Cdk13, Vma12, Tssk4, Ubox5, Mrm2, Edrf1, Med14, Ino80d, Fbxw8,
Tgfbrap1, Vps11, Cog2, Ylpm1, Ncoa6, Zscan29, Brd9, Ubiad1, Sart3, Polr2b, Ciao1, Tnks, Zfp629, Alg11, Lcmt2, Cbll1, Xpc, Dgcr8, Chd8, Mppe1, Taf5l, Tada2b, Cpsf7, Taf8, Zfp740,
Qrich1, Tubgcp3, Asb8, Dido1, Clp1, Prdm4, Kbtbd4, Epc1, Gclc, Gosr1, Pik3c3, Gpn2, Med1, Wdr20, Proser1, Cstf2, Kat5, Ift70a1, Rrp1b, Zkscan8, Mocs3, Ift70b, Kdm5a, Zfp558, Alkbh4,
Trim33, LTO1, Ldb1, BC004004, Thumpd3, Mief1, Crnkl1, Patz1, Dbr1, Parn, Abraxas2, Mtmr4, Gpatch3, Mtor, Ss18, Rft1, Nol9, Trmt6, Gpatch8, Sfpq, N4bp1, Dhx35, Prpf6, Ankrd11, Zxdc,
Osbp, Polr2a, Zfp746, Gp1ba, Wdr55, Zfp142, Fdxacb1, Coq6, Scaf8, Wdr20rt, Zcchc4, Pigo, Mau2, Ipo9, Ncstn, Dcaf4, Gtf3c2, Ireb2, Atxn1l, Aqr, Nup43, Zfp65, Tmem209, Mtpap, Szt2,
Gtf2h2, Ddx28, Pggt1b, Umps, Rpusd2, Arid1a, Sprtn, Sec24c, Ift70a2, Pars2, Ralgapb, Brd1, Zfp763, Mbd6, Zfyve26, Rcor3, Atxn7l3b, Masp2, Zfy2, Nol11, Atmin, Aste1, Hectd3, Kmt2d, Ttc5,
Cstf1, Eif1ad, Yju2, Dop1a, Mettl14, Faf2, Polr1b, Setdb1, Zfp324, Tubgcp5, Cdc23, Zscan21, Dolk, Atp6v0a2, Zfp362, Zfp94, Eif2b1, Zc3h7b, Ino80, Utp25, Dpf2, Tnpo2, Polr2d, Zfp551, Ppp1r8
